Organism: Rattus norvegicus
Source: Rat Genome Database disease ontology annotations
Evidence codes: IEP expression pattern; IMP mutant phenotype; ISO sequence orthology

Genes annotated directly (13):
- F7 (coagulation factor VII): treatment, IMP PMID:12714830; ISO PMID:11167855
- Flna (filamin A): ISO from ClinVar PMID:25741868
- Gp6 (glycoprotein 6): ameliorates, ISO PMID:25051961 | treatment, IMP PMID:17322098; ISO PMID:15507524; ISO PMID:16254207; 1 more
- Gsn (gelsolin): ameliorates, ISO PMID:31002695
- Hif1a (hypoxia inducible factor 1 subunit alpha): IEP PMID:22351094
- Il17a (interleukin 17A): ISO PMID:24940514
- Kat6a (lysine acetyltransferase 6A): ISO from ClinVar PMID:17374998
- Mbl2 (mannose binding lectin 2): treatment, ISO PMID:25482922
- Plat (plasminogen activator, tissue type): ISO PMID:14630788 | treatment, ISO PMID:24806322
- Plg (plasminogen): ISO from ClinVar PMID:25741868
- Serpine1 (serpin family E member 1): IEP PMID:26857113
- Serpinf1 (serpin family F member 1): treatment, ISO PMID:17850801
- Xdh (xanthine dehydrogenase): treatment, IMP PMID:26374946

Disease: Arterial Thrombosis
The formation or presence of a blood clot (THROMBUS) within an artery.
Identifier: DOID:9003646
Synonyms: Artery Thrombis
Parent terms: is a thrombosis
